# RELA (RELA proto-oncogene, NF-kB subunit) (part 6 of 15)

Organism: Homo sapiens
Source: GTRD 20.06
Method: at least one ChIP-seq meta-cluster of the factor in the promoter, -1000 to +100 bp from the transcription start site

Bound genes, continued:
ENSG00000234983, ENSG00000234997, ENSG00000235009, ENSG00000235010, ENSG00000235013, ENSG00000235015, ENSG00000235020, ENSG00000235021, ENSG00000235032, ENSG00000235035, ENSG00000235036, ENSG00000235042, ENSG00000235043, ENSG00000235045, ENSG00000235050, ENSG00000235058, ENSG00000235062, ENSG00000235072, ENSG00000235082, ENSG00000235083, ENSG00000235084, ENSG00000235088, ENSG00000235090, ENSG00000235108, ENSG00000235115,
ENSG00000235129, ENSG00000235141, ENSG00000235147, ENSG00000235150, ENSG00000235151, ENSG00000235159, ENSG00000235166, ENSG00000235174, ENSG00000235181, ENSG00000235182, ENSG00000235189, ENSG00000235196, ENSG00000235200, ENSG00000235214, ENSG00000235218, ENSG00000235237, ENSG00000235240, ENSG00000235243, ENSG00000235262, ENSG00000235267, ENSG00000235280, ENSG00000235282, ENSG00000235285, ENSG00000235286, ENSG00000235290,
ENSG00000235297, ENSG00000235298, ENSG00000235303, ENSG00000235308, ENSG00000235316, ENSG00000235319, ENSG00000235338, ENSG00000235339, ENSG00000235347, ENSG00000235350, ENSG00000235354, ENSG00000235361, ENSG00000235363, ENSG00000235366, ENSG00000235369, ENSG00000235370, ENSG00000235371, ENSG00000235386, ENSG00000235408, ENSG00000235410, ENSG00000235411, ENSG00000235415, ENSG00000235416, ENSG00000235420, ENSG00000235424,
ENSG00000235438, ENSG00000235454, ENSG00000235461, ENSG00000235489, ENSG00000235493, ENSG00000235494, ENSG00000235497, ENSG00000235501, ENSG00000235513, ENSG00000235522, ENSG00000235534, ENSG00000235546, ENSG00000235549, ENSG00000235554, ENSG00000235555, ENSG00000235563, ENSG00000235581, ENSG00000235594, ENSG00000235617, ENSG00000235629, ENSG00000235635, ENSG00000235645, ENSG00000235647, ENSG00000235655, ENSG00000235663,
ENSG00000235665, ENSG00000235672, ENSG00000235674, ENSG00000235679, ENSG00000235683, ENSG00000235695, ENSG00000235698, ENSG00000235701, ENSG00000235729, ENSG00000235734, ENSG00000235746, ENSG00000235748, ENSG00000235775, ENSG00000235782, ENSG00000235785, ENSG00000235790, ENSG00000235797, ENSG00000235808, ENSG00000235811, ENSG00000235813, ENSG00000235818, ENSG00000235819, ENSG00000235848, ENSG00000235857, ENSG00000235879,
ENSG00000235888, ENSG00000235901, ENSG00000235910, ENSG00000235911, ENSG00000235912, ENSG00000235924, ENSG00000235937, ENSG00000235944, ENSG00000235945, ENSG00000235957, ENSG00000235988, ENSG00000235997, ENSG00000236008, ENSG00000236012, ENSG00000236017, ENSG00000236018, ENSG00000236021, ENSG00000236025, ENSG00000236030, ENSG00000236035, ENSG00000236053, ENSG00000236054, ENSG00000236062, ENSG00000236065, ENSG00000236080,
ENSG00000236085, ENSG00000236090, ENSG00000236105, ENSG00000236107, ENSG00000236115, ENSG00000236118, ENSG00000236121, ENSG00000236123, ENSG00000236136, ENSG00000236141, ENSG00000236146, ENSG00000236153, ENSG00000236164, ENSG00000236180, ENSG00000236182, ENSG00000236187, ENSG00000236200, ENSG00000236208, ENSG00000236216, ENSG00000236229, ENSG00000236244, ENSG00000236246, ENSG00000236248, ENSG00000236255, ENSG00000236261,
ENSG00000236269, ENSG00000236274, ENSG00000236277, ENSG00000236278, ENSG00000236281, ENSG00000236292, ENSG00000236307, ENSG00000236318, ENSG00000236325, ENSG00000236327, ENSG00000236333, ENSG00000236341, ENSG00000236343, ENSG00000236347, ENSG00000236352, ENSG00000236354, ENSG00000236355, ENSG00000236360, ENSG00000236378, ENSG00000236382, ENSG00000236386, ENSG00000236394, ENSG00000236405, ENSG00000236407, ENSG00000236408,
ENSG00000236411, ENSG00000236420, ENSG00000236439, ENSG00000236440, ENSG00000236442, ENSG00000236445, ENSG00000236447, ENSG00000236456, ENSG00000236473, ENSG00000236480, ENSG00000236493, ENSG00000236500, ENSG00000236514, ENSG00000236519, ENSG00000236527, ENSG00000236535, ENSG00000236539, ENSG00000236540, ENSG00000236549, ENSG00000236562, ENSG00000236580, ENSG00000236583, ENSG00000236591, ENSG00000236616, ENSG00000236617,
ENSG00000236643, ENSG00000236646, ENSG00000236658, ENSG00000236677, ENSG00000236698, ENSG00000236703, ENSG00000236712, ENSG00000236714, ENSG00000236717, ENSG00000236751, ENSG00000236763, ENSG00000236773, ENSG00000236779, ENSG00000236790, ENSG00000236792, ENSG00000236796, ENSG00000236797, ENSG00000236807, ENSG00000236811, ENSG00000236818, ENSG00000236827, ENSG00000236828, ENSG00000236861, ENSG00000236862, ENSG00000236867,
ENSG00000236869, ENSG00000236876, ENSG00000236894, ENSG00000236907, ENSG00000236908, ENSG00000236911, ENSG00000236930, ENSG00000236932, ENSG00000236936, ENSG00000236939, ENSG00000236940, ENSG00000236942, ENSG00000236953, ENSG00000236957, ENSG00000236963, ENSG00000236982, ENSG00000237000, ENSG00000237004, ENSG00000237005, ENSG00000237008, ENSG00000237017, ENSG00000237021, ENSG00000237025, ENSG00000237042, ENSG00000237053,
ENSG00000237054, ENSG00000237072, ENSG00000237073, ENSG00000237074, ENSG00000237077, ENSG00000237092, ENSG00000237099, ENSG00000237106, ENSG00000237107, ENSG00000237118, ENSG00000237121, ENSG00000237126, ENSG00000237130, ENSG00000237137, ENSG00000237138, ENSG00000237141, ENSG00000237154, ENSG00000237158, ENSG00000237166, ENSG00000237169, ENSG00000237170, ENSG00000237174, ENSG00000237193, ENSG00000237194, ENSG00000237200,
ENSG00000237205, ENSG00000237217, ENSG00000237227, ENSG00000237234, ENSG00000237236, ENSG00000237249, ENSG00000237251, ENSG00000237259, ENSG00000237263, ENSG00000237273, ENSG00000237274, ENSG00000237276, ENSG00000237279, ENSG00000237298, ENSG00000237301, ENSG00000237308, ENSG00000237317, ENSG00000237331, ENSG00000237352, ENSG00000237379, ENSG00000237380, ENSG00000237383, ENSG00000237398, ENSG00000237418, ENSG00000237423,
ENSG00000237428, ENSG00000237436, ENSG00000237438, ENSG00000237439, ENSG00000237451, ENSG00000237453, ENSG00000237458, ENSG00000237478, ENSG00000237494, ENSG00000237499, ENSG00000237514, ENSG00000237517, ENSG00000237522, ENSG00000237525, ENSG00000237529, ENSG00000237530, ENSG00000237539, ENSG00000237555, ENSG00000237557, ENSG00000237580, ENSG00000237585, ENSG00000237586, ENSG00000237590, ENSG00000237601, ENSG00000237612,
ENSG00000237620, ENSG00000237629, ENSG00000237631, ENSG00000237637, ENSG00000237643, ENSG00000237645, ENSG00000237646, ENSG00000237653, ENSG00000237661, ENSG00000237662, ENSG00000237670, ENSG00000237674, ENSG00000237682, ENSG00000237685, ENSG00000237705, ENSG00000237716, ENSG00000237719, ENSG00000237722, ENSG00000237728, ENSG00000237747, ENSG00000237753, ENSG00000237775, ENSG00000237782, ENSG00000237786, ENSG00000237797,
ENSG00000237799, ENSG00000237806, ENSG00000237810, ENSG00000237821, ENSG00000237831, ENSG00000237833, ENSG00000237835, ENSG00000237842, ENSG00000237848, ENSG00000237854, ENSG00000237861, ENSG00000237863, ENSG00000237864, ENSG00000237876, ENSG00000237877, ENSG00000237879, ENSG00000237882, ENSG00000237888, ENSG00000237892, ENSG00000237920, ENSG00000237922, ENSG00000237923, ENSG00000237926, ENSG00000237931, ENSG00000237936,
ENSG00000237939, ENSG00000237945, ENSG00000237947, ENSG00000237953, ENSG00000237955, ENSG00000237963, ENSG00000237978, ENSG00000237979, ENSG00000237980, ENSG00000237987, ENSG00000238001, ENSG00000238008, ENSG00000238018, ENSG00000238021, ENSG00000238022, ENSG00000238038, ENSG00000238041, ENSG00000238042, ENSG00000238045, ENSG00000238049, ENSG00000238055, ENSG00000238058, ENSG00000238061, ENSG00000238063, ENSG00000238066,
ENSG00000238076, ENSG00000238082, ENSG00000238085, ENSG00000238094, ENSG00000238108, ENSG00000238110, ENSG00000238123, ENSG00000238132, ENSG00000238139, ENSG00000238141, ENSG00000238150, ENSG00000238164, ENSG00000238165, ENSG00000238166, ENSG00000238173, ENSG00000238188, ENSG00000238199, ENSG00000238220, ENSG00000238221, ENSG00000238225, ENSG00000238231, ENSG00000238249, ENSG00000238251, ENSG00000238259, ENSG00000238266,
ENSG00000238268, ENSG00000238279, ENSG00000238286, ENSG00000238287, ENSG00000238290, ENSG00000238324, ENSG00000238344, ENSG00000238755, ENSG00000239207, ENSG00000239218, ENSG00000239256, ENSG00000239265, ENSG00000239280, ENSG00000239293, ENSG00000239332, ENSG00000239351, ENSG00000239395, ENSG00000239405, ENSG00000239443, ENSG00000239445, ENSG00000239455, ENSG00000239500, ENSG00000239523, ENSG00000239527, ENSG00000239539,
ENSG00000239544, ENSG00000239552, ENSG00000239556, ENSG00000239559, ENSG00000239569, ENSG00000239600, ENSG00000239602, ENSG00000239622, ENSG00000239626, ENSG00000239641, ENSG00000239736, ENSG00000239783, ENSG00000239793, ENSG00000239801, ENSG00000239809, ENSG00000239828, ENSG00000239831, ENSG00000239899, ENSG00000239911, ENSG00000239917, ENSG00000239926, ENSG00000239944, ENSG00000239969, ENSG00000239985, ENSG00000240002,
ENSG00000240006, ENSG00000240033, ENSG00000240050, ENSG00000240058, ENSG00000240063, ENSG00000240131, ENSG00000240156, ENSG00000240163, ENSG00000240180, ENSG00000240197, ENSG00000240216, ENSG00000240219, ENSG00000240244, ENSG00000240246, ENSG00000240271, ENSG00000240281, ENSG00000240338, ENSG00000240359, ENSG00000240404, ENSG00000240416, ENSG00000240427, ENSG00000240429, ENSG00000240454, ENSG00000240459, ENSG00000240463,
ENSG00000240477, ENSG00000240489, ENSG00000240520, ENSG00000240524, ENSG00000240535, ENSG00000240562, ENSG00000240621, ENSG00000240634, ENSG00000240652, ENSG00000240666, ENSG00000240673, ENSG00000240704, ENSG00000240708, ENSG00000240751, ENSG00000240766, ENSG00000240777, ENSG00000240790, ENSG00000240813, ENSG00000240869, ENSG00000240875, ENSG00000240935, ENSG00000240970, ENSG00000241030, ENSG00000241067, ENSG00000241073,
ENSG00000241095, ENSG00000241134, ENSG00000241143, ENSG00000241146, ENSG00000241211, ENSG00000241228, ENSG00000241255, ENSG00000241286, ENSG00000241295, ENSG00000241318, ENSG00000241334, ENSG00000241383, ENSG00000241385, ENSG00000241397, ENSG00000241411, ENSG00000241416, ENSG00000241418, ENSG00000241456, ENSG00000241462, ENSG00000241473, ENSG00000241493, ENSG00000241499, ENSG00000241526, ENSG00000241529, ENSG00000241532,
ENSG00000241572, ENSG00000241573, ENSG00000241592, ENSG00000241607, ENSG00000241627, ENSG00000241636, ENSG00000241641, ENSG00000241661, ENSG00000241673, ENSG00000241690, ENSG00000241695, ENSG00000241721, ENSG00000241723, ENSG00000241738, ENSG00000241754, ENSG00000241767, ENSG00000241788, ENSG00000241810, ENSG00000241825, ENSG00000241846, ENSG00000241879, ENSG00000241889, ENSG00000241907, ENSG00000241913, ENSG00000241946,
ENSG00000241965, ENSG00000241984, ENSG00000241985, ENSG00000241990, ENSG00000241991, ENSG00000241993, ENSG00000242001, ENSG00000242017, ENSG00000242041, ENSG00000242073, ENSG00000242111, ENSG00000242119, ENSG00000242136, ENSG00000242147, ENSG00000242152, ENSG00000242154, ENSG00000242156, ENSG00000242162, ENSG00000242163, ENSG00000242176, ENSG00000242180, ENSG00000242242, ENSG00000242244, ENSG00000242246, ENSG00000242267,
ENSG00000242292, ENSG00000242293, ENSG00000242307, ENSG00000242326, ENSG00000242337, ENSG00000242358, ENSG00000242387, ENSG00000242390, ENSG00000242411, ENSG00000242444, ENSG00000242507, ENSG00000242527, ENSG00000242537, ENSG00000242573, ENSG00000242602, ENSG00000242613, ENSG00000242634, ENSG00000242675, ENSG00000242686, ENSG00000242687, ENSG00000242703, ENSG00000242729, ENSG00000242736, ENSG00000242737, ENSG00000242759,
ENSG00000242770, ENSG00000242791, ENSG00000242797, ENSG00000242814, ENSG00000242816, ENSG00000242849, ENSG00000242908, ENSG00000242925, ENSG00000242948, ENSG00000242960, ENSG00000242992, ENSG00000243007, ENSG00000243014, ENSG00000243022, ENSG00000243023, ENSG00000243024, ENSG00000243027, ENSG00000243038, ENSG00000243044, ENSG00000243058, ENSG00000243085, ENSG00000243193, ENSG00000243225, ENSG00000243243, ENSG00000243280,
ENSG00000243287, ENSG00000243295, ENSG00000243300, ENSG00000243307, ENSG00000243349, ENSG00000243352, ENSG00000243402, ENSG00000243440, ENSG00000243479, ENSG00000243491, ENSG00000243494, ENSG00000243501, ENSG00000243518, ENSG00000243538, ENSG00000243568, ENSG00000243584, ENSG00000243620, ENSG00000243635, ENSG00000243675, ENSG00000243680, ENSG00000243686, ENSG00000243696, ENSG00000243705, ENSG00000243721, ENSG00000243744,
ENSG00000243766, ENSG00000243802, ENSG00000243810, ENSG00000243828, ENSG00000243853, ENSG00000243915, ENSG00000243939, ENSG00000243961, ENSG00000243974, ENSG00000243981, ENSG00000243993, ENSG00000243995, ENSG00000244036, ENSG00000244039, ENSG00000244060, ENSG00000244061, ENSG00000244062, ENSG00000244065, ENSG00000244086, ENSG00000244153, ENSG00000244167, ENSG00000244171, ENSG00000244183, ENSG00000244193, ENSG00000244196,
ENSG00000244239, ENSG00000244245, ENSG00000244247, ENSG00000244255, ENSG00000244265, ENSG00000244281, ENSG00000244283, ENSG00000244286, ENSG00000244300, ENSG00000244301, ENSG00000244310, ENSG00000244331, ENSG00000244358, ENSG00000244361, ENSG00000244381, ENSG00000244382, ENSG00000244479, ENSG00000244480, ENSG00000244490, ENSG00000244513, ENSG00000244541, ENSG00000244560, ENSG00000244561, ENSG00000244573, ENSG00000244604,
ENSG00000244619, ENSG00000244627, ENSG00000244649, ENSG00000244653, ENSG00000244668, ENSG00000244676, ENSG00000244682, ENSG00000244717, ENSG00000244720, ENSG00000244730, ENSG00000244753, ENSG00000244879, ENSG00000245059, ENSG00000245112, ENSG00000245156, ENSG00000245261, ENSG00000245281, ENSG00000245322, ENSG00000245330, ENSG00000245468, ENSG00000245526, ENSG00000245552, ENSG00000245662, ENSG00000245694, ENSG00000245750,
ENSG00000245768, ENSG00000245904, ENSG00000245910, ENSG00000245958, ENSG00000246095, ENSG00000246100, ENSG00000246115, ENSG00000246203, ENSG00000246250, ENSG00000246263, ENSG00000246283, ENSG00000246323, ENSG00000246334, ENSG00000246448, ENSG00000246451, ENSG00000246560, ENSG00000246575, ENSG00000246596, ENSG00000246627, ENSG00000246877, ENSG00000246889, ENSG00000246898, ENSG00000246982, ENSG00000247134, ENSG00000247199,
ENSG00000247311, ENSG00000247317, ENSG00000247324, ENSG00000247373, ENSG00000247570, ENSG00000247699, ENSG00000247735, ENSG00000247844, ENSG00000247853, ENSG00000247872, ENSG00000247993, ENSG00000248015, ENSG00000248050, ENSG00000248092, ENSG00000248101, ENSG00000248105, ENSG00000248120, ENSG00000248121, ENSG00000248126, ENSG00000248127, ENSG00000248138, ENSG00000248145, ENSG00000248155, ENSG00000248156, ENSG00000248160,
ENSG00000248161, ENSG00000248170, ENSG00000248180, ENSG00000248208, ENSG00000248216, ENSG00000248222, ENSG00000248227, ENSG00000248231, ENSG00000248235, ENSG00000248245, ENSG00000248275, ENSG00000248278, ENSG00000248286, ENSG00000248288, ENSG00000248337, ENSG00000248340, ENSG00000248347, ENSG00000248350, ENSG00000248406, ENSG00000248415, ENSG00000248426, ENSG00000248444, ENSG00000248448, ENSG00000248457, ENSG00000248458,
ENSG00000248461, ENSG00000248471, ENSG00000248491, ENSG00000248503, ENSG00000248515, ENSG00000248521, ENSG00000248528, ENSG00000248532, ENSG00000248538, ENSG00000248543, ENSG00000248552, ENSG00000248554, ENSG00000248574, ENSG00000248577, ENSG00000248578, ENSG00000248587, ENSG00000248590, ENSG00000248591, ENSG00000248613, ENSG00000248621, ENSG00000248626, ENSG00000248641, ENSG00000248651, ENSG00000248652, ENSG00000248668,
ENSG00000248682, ENSG00000248687, ENSG00000248693, ENSG00000248696, ENSG00000248705, ENSG00000248708, ENSG00000248711, ENSG00000248715, ENSG00000248717, ENSG00000248727, ENSG00000248739, ENSG00000248740, ENSG00000248751, ENSG00000248752, ENSG00000248764, ENSG00000248766, ENSG00000248772, ENSG00000248775, ENSG00000248780, ENSG00000248794, ENSG00000248795, ENSG00000248796, ENSG00000248799, ENSG00000248803, ENSG00000248807,
ENSG00000248821, ENSG00000248830, ENSG00000248846, ENSG00000248853, ENSG00000248861, ENSG00000248867, ENSG00000248873, ENSG00000248881, ENSG00000248884, ENSG00000248903, ENSG00000248909, ENSG00000248921, ENSG00000248925, ENSG00000248926, ENSG00000248930, ENSG00000248949, ENSG00000248955, ENSG00000248966, ENSG00000248969, ENSG00000248986, ENSG00000248987, ENSG00000248993, ENSG00000248996, ENSG00000249006, ENSG00000249012,
ENSG00000249013, ENSG00000249014, ENSG00000249017, ENSG00000249028, ENSG00000249031, ENSG00000249049, ENSG00000249057, ENSG00000249065, ENSG00000249069, ENSG00000249079, ENSG00000249084, ENSG00000249085, ENSG00000249092, ENSG00000249096, ENSG00000249101, ENSG00000249112, ENSG00000249116, ENSG00000249127, ENSG00000249129, ENSG00000249141, ENSG00000249149, ENSG00000249157, ENSG00000249176, ENSG00000249189, ENSG00000249207,
ENSG00000249209, ENSG00000249210, ENSG00000249215, ENSG00000249216, ENSG00000249226, ENSG00000249240, ENSG00000249249, ENSG00000249253, ENSG00000249262, ENSG00000249264, ENSG00000249266, ENSG00000249270, ENSG00000249282, ENSG00000249289, ENSG00000249293, ENSG00000249307, ENSG00000249311, ENSG00000249312, ENSG00000249319, ENSG00000249320, ENSG00000249332, ENSG00000249333, ENSG00000249334, ENSG00000249345, ENSG00000249352,
ENSG00000249357, ENSG00000249360, ENSG00000249363, ENSG00000249365, ENSG00000249367, ENSG00000249372, ENSG00000249378, ENSG00000249400, ENSG00000249407, ENSG00000249423, ENSG00000249472, ENSG00000249485, ENSG00000249486, ENSG00000249490, ENSG00000249494, ENSG00000249516, ENSG00000249519, ENSG00000249520, ENSG00000249540, ENSG00000249545, ENSG00000249557, ENSG00000249572, ENSG00000249582, ENSG00000249590, ENSG00000249593,
ENSG00000249599, ENSG00000249623, ENSG00000249649, ENSG00000249650, ENSG00000249661, ENSG00000249669, ENSG00000249673, ENSG00000249679, ENSG00000249689, ENSG00000249727, ENSG00000249738, ENSG00000249740, ENSG00000249741, ENSG00000249743, ENSG00000249744, ENSG00000249746, ENSG00000249755, ENSG00000249761, ENSG00000249772, ENSG00000249773, ENSG00000249774, ENSG00000249776, ENSG00000249779, ENSG00000249780, ENSG00000249786,
ENSG00000249790, ENSG00000249798, ENSG00000249799, ENSG00000249808, ENSG00000249819, ENSG00000249820, ENSG00000249840, ENSG00000249843, ENSG00000249844, ENSG00000249846, ENSG00000249852, ENSG00000249860, ENSG00000249876, ENSG00000249881, ENSG00000249888, ENSG00000249898, ENSG00000249916, ENSG00000249947, ENSG00000249955, ENSG00000249956, ENSG00000249967, ENSG00000249986, ENSG00000249996, ENSG00000250016, ENSG00000250017,
ENSG00000250030, ENSG00000250038, ENSG00000250039, ENSG00000250048, ENSG00000250049, ENSG00000250061, ENSG00000250076, ENSG00000250099, ENSG00000250105, ENSG00000250106, ENSG00000250114, ENSG00000250115, ENSG00000250118, ENSG00000250129, ENSG00000250140, ENSG00000250147, ENSG00000250156, ENSG00000250159, ENSG00000250162, ENSG00000250166, ENSG00000250182, ENSG00000250194, ENSG00000250195, ENSG00000250202, ENSG00000250222,
ENSG00000250229, ENSG00000250231, ENSG00000250238, ENSG00000250243, ENSG00000250244, ENSG00000250247, ENSG00000250250, ENSG00000250253, ENSG00000250256, ENSG00000250257, ENSG00000250258, ENSG00000250264, ENSG00000250282, ENSG00000250290, ENSG00000250299, ENSG00000250309, ENSG00000250316, ENSG00000250322, ENSG00000250325, ENSG00000250329, ENSG00000250330, ENSG00000250332, ENSG00000250339, ENSG00000250343, ENSG00000250348,
ENSG00000250349, ENSG00000250350, ENSG00000250354, ENSG00000250357, ENSG00000250362, ENSG00000250377, ENSG00000250391, ENSG00000250398, ENSG00000250400, ENSG00000250407, ENSG00000250411, ENSG00000250417, ENSG00000250424, ENSG00000250448, ENSG00000250455, ENSG00000250461, ENSG00000250472, ENSG00000250474, ENSG00000250494, ENSG00000250500, ENSG00000250507, ENSG00000250508, ENSG00000250515, ENSG00000250516, ENSG00000250517,
ENSG00000250519, ENSG00000250522, ENSG00000250529, ENSG00000250538, ENSG00000250546, ENSG00000250560, ENSG00000250562, ENSG00000250563, ENSG00000250564, ENSG00000250573, ENSG00000250576, ENSG00000250592, ENSG00000250600, ENSG00000250602, ENSG00000250603, ENSG00000250618, ENSG00000250622, ENSG00000250629, ENSG00000250634, ENSG00000250644, ENSG00000250645, ENSG00000250646, ENSG00000250655, ENSG00000250666, ENSG00000250667,
ENSG00000250672, ENSG00000250677, ENSG00000250684, ENSG00000250692, ENSG00000250698, ENSG00000250705, ENSG00000250711, ENSG00000250715, ENSG00000250716, ENSG00000250721, ENSG00000250725, ENSG00000250726, ENSG00000250727, ENSG00000250728, ENSG00000250731, ENSG00000250740, ENSG00000250756, ENSG00000250760, ENSG00000250761, ENSG00000250762, ENSG00000250767, ENSG00000250770, ENSG00000250771, ENSG00000250778, ENSG00000250815,
ENSG00000250816, ENSG00000250825, ENSG00000250828, ENSG00000250848, ENSG00000250850, ENSG00000250853, ENSG00000250860, ENSG00000250886, ENSG00000250900, ENSG00000250905, ENSG00000250906, ENSG00000250909, ENSG00000250910, ENSG00000250913, ENSG00000250914, ENSG00000250921, ENSG00000250922, ENSG00000250923, ENSG00000250929, ENSG00000250933, ENSG00000250938, ENSG00000250939, ENSG00000250962, ENSG00000250971, ENSG00000250984,
ENSG00000250986, ENSG00000250997, ENSG00000251001, ENSG00000251003, ENSG00000251011, ENSG00000251012, ENSG00000251015, ENSG00000251061, ENSG00000251062, ENSG00000251066, ENSG00000251078, ENSG00000251079, ENSG00000251099, ENSG00000251106, ENSG00000251107, ENSG00000251111, ENSG00000251112, ENSG00000251118, ENSG00000251123, ENSG00000251131, ENSG00000251151, ENSG00000251161, ENSG00000251171, ENSG00000251182, ENSG00000251184,
ENSG00000251187, ENSG00000251188, ENSG00000251193, ENSG00000251196, ENSG00000251204, ENSG00000251209, ENSG00000251215, ENSG00000251244, ENSG00000251249, ENSG00000251250, ENSG00000251253, ENSG00000251261, ENSG00000251273, ENSG00000251279, ENSG00000251284, ENSG00000251285, ENSG00000251298, ENSG00000251301, ENSG00000251304, ENSG00000251309, ENSG00000251317, ENSG00000251322, ENSG00000251333, ENSG00000251334, ENSG00000251356,
ENSG00000251360, ENSG00000251363, ENSG00000251366, ENSG00000251391, ENSG00000251396, ENSG00000251405, ENSG00000251427, ENSG00000251431, ENSG00000251433, ENSG00000251435, ENSG00000251437, ENSG00000251438, ENSG00000251439, ENSG00000251440, ENSG00000251445, ENSG00000251450, ENSG00000251461, ENSG00000251483, ENSG00000251484, ENSG00000251489, ENSG00000251495, ENSG00000251504, ENSG00000251508, ENSG00000251516, ENSG00000251520,
ENSG00000251521, ENSG00000251529, ENSG00000251535, ENSG00000251537, ENSG00000251539, ENSG00000251549, ENSG00000251550, ENSG00000251552, ENSG00000251553, ENSG00000251569, ENSG00000251583, ENSG00000251591, ENSG00000251593, ENSG00000251604, ENSG00000251608, ENSG00000251609, ENSG00000251614, ENSG00000251619, ENSG00000251630, ENSG00000251635, ENSG00000251636, ENSG00000251648, ENSG00000251666, ENSG00000251670, ENSG00000251680,
ENSG00000251682, ENSG00000251730, ENSG00000251775, ENSG00000251778, ENSG00000251802, ENSG00000251838, ENSG00000251844, ENSG00000251974, ENSG00000251999, ENSG00000252011, ENSG00000252050, ENSG00000252139, ENSG00000252190, ENSG00000252192, ENSG00000252200, ENSG00000252211, ENSG00000252284, ENSG00000252296, ENSG00000252409, ENSG00000252410, ENSG00000252438, ENSG00000252461, ENSG00000252473, ENSG00000252690, ENSG00000252719,
ENSG00000252804, ENSG00000252839, ENSG00000252850, ENSG00000252993, ENSG00000253047, ENSG00000253049, ENSG00000253072, ENSG00000253100, ENSG00000253102, ENSG00000253105, ENSG00000253111, ENSG00000253114, ENSG00000253118, ENSG00000253120, ENSG00000253125, ENSG00000253126, ENSG00000253133, ENSG00000253158, ENSG00000253172, ENSG00000253173, ENSG00000253180, ENSG00000253186, ENSG00000253196, ENSG00000253204, ENSG00000253213,
ENSG00000253217, ENSG00000253218, ENSG00000253225, ENSG00000253226, ENSG00000253227, ENSG00000253233, ENSG00000253234, ENSG00000253236, ENSG00000253242, ENSG00000253244, ENSG00000253258, ENSG00000253262, ENSG00000253264, ENSG00000253266, ENSG00000253269, ENSG00000253273, ENSG00000253290, ENSG00000253294, ENSG00000253320, ENSG00000253329, ENSG00000253330, ENSG00000253335, ENSG00000253348, ENSG00000253355, ENSG00000253364,
ENSG00000253379, ENSG00000253380, ENSG00000253382, ENSG00000253383, ENSG00000253385, ENSG00000253390, ENSG00000253391, ENSG00000253395, ENSG00000253396, ENSG00000253410, ENSG00000253415, ENSG00000253421, ENSG00000253428, ENSG00000253434, ENSG00000253438, ENSG00000253445, ENSG00000253455, ENSG00000253468, ENSG00000253477, ENSG00000253481, ENSG00000253483, ENSG00000253493, ENSG00000253496, ENSG00000253512, ENSG00000253525,
ENSG00000253528, ENSG00000253535, ENSG00000253536, ENSG00000253541, ENSG00000253543, ENSG00000253549, ENSG00000253552, ENSG00000253553, ENSG00000253555, ENSG00000253563, ENSG00000253567, ENSG00000253577, ENSG00000253582, ENSG00000253603, ENSG00000253615, ENSG00000253617, ENSG00000253618, ENSG00000253623, ENSG00000253630, ENSG00000253633, ENSG00000253639, ENSG00000253653, ENSG00000253654, ENSG00000253660, ENSG00000253666,
ENSG00000253669, ENSG00000253676, ENSG00000253677, ENSG00000253683, ENSG00000253688, ENSG00000253695, ENSG00000253698, ENSG00000253702, ENSG00000253720, ENSG00000253755, ENSG00000253760, ENSG00000253771, ENSG00000253778, ENSG00000253784, ENSG00000253785, ENSG00000253794, ENSG00000253798, ENSG00000253799, ENSG00000253800, ENSG00000253801, ENSG00000253808, ENSG00000253817, ENSG00000253819, ENSG00000253820, ENSG00000253822,
ENSG00000253823, ENSG00000253832, ENSG00000253843, ENSG00000253845, ENSG00000253852, ENSG00000253853, ENSG00000253858, ENSG00000253865, ENSG00000253875, ENSG00000253882, ENSG00000253884, ENSG00000253887, ENSG00000253908, ENSG00000253912, ENSG00000253917, ENSG00000253920, ENSG00000253921, ENSG00000253924, ENSG00000253929, ENSG00000253940, ENSG00000253959, ENSG00000253963, ENSG00000253968, ENSG00000253978, ENSG00000253981,
ENSG00000253997, ENSG00000254002, ENSG00000254010, ENSG00000254013, ENSG00000254014, ENSG00000254027, ENSG00000254042, ENSG00000254054, ENSG00000254064, ENSG00000254066, ENSG00000254067, ENSG00000254079, ENSG00000254099, ENSG00000254105, ENSG00000254112, ENSG00000254114, ENSG00000254119, ENSG00000254124, ENSG00000254131, ENSG00000254134, ENSG00000254140, ENSG00000254150, ENSG00000254151, ENSG00000254182, ENSG00000254183,
ENSG00000254190, ENSG00000254192, ENSG00000254195, ENSG00000254197, ENSG00000254198, ENSG00000254199, ENSG00000254215, ENSG00000254223, ENSG00000254225, ENSG00000254233, ENSG00000254240, ENSG00000254246, ENSG00000254247, ENSG00000254255, ENSG00000254262, ENSG00000254265, ENSG00000254271, ENSG00000254272, ENSG00000254273, ENSG00000254275, ENSG00000254286, ENSG00000254294, ENSG00000254308, ENSG00000254310, ENSG00000254314
